palmitic acid biosynthetic process
Candidozyma auris, Gene Ontology annotations

The chemical reactions and pathways resulting in the formation of palmitic acid.

Identifier: GO:1900535
Parent terms: is a long-chain fatty acid biosynthetic process
Aspect: biological process
Evidence codes: IEA electronic annotation

Genes annotated directly (1):
- B9J08_002420: acts upstream of or within, IEA
